Organism: Homo sapiens
Source: Enrichr library Orphanet Augmented 2021
Set type: genes associated with a disease
Resource: http://www.orphadata.org/

Genes (101):
CDH24 FOXO6 UBE2C PAK4 FAM131C HNRNPAB GRIN2D RAD54L CILP2 PRDM12 C1QL1 AKT1S1 TEDC2 CDC25A GARIN5A DLX2 CTXN1 MTNR1A C2CD4C TOMM40 HROB TMEM31 CDT1 TRIM28 NPAS1
PELP1 PRMT1 FIBCD1 PKN3 FGF19 FAM171A2 FOXE3 AMH NXN CDR2L MATN4 ASIC1 CBARP SIX5 MEX3A VPS37D ZNF579 ADRA2C SPINDOC ERCC2 UBE2S PRR36 PCGF2 MEX3D PITX3
GFY MAZ MDK CBX2 RECQL4 CAMK2N2 PYY2 DNAAF3 FOXP4 EFNA2 DUSP9 KDELR1 SP6 NPW LMNB2 C1QL4 ARTN PLK1 KREMEN2 E2F1 ACOT7 CDC20 PKMYT1 CGB7 TCF7L1
PIMREG TEAD4 DLX4 H2AX FZD2 CDK16 ARHGAP39 COL2A1 ARID3C FOXD2 SOX12 TUBG1 ENTREP3 HMGA1 CCNO RCOR2 FGD1 FOXD1 TFAP2A KIF7 GNG13 SPEM1 NXPH4 RAC3 ZIC2
GLIS2

Gene list: Congenital primary aphakia ORPHA:83461
